Relations of Homo sapiens CACNB3 in curated interaction databases, through Pathway Commons

CACNB3 interacts with ATF2 (BIND) [PMID 15546613]; BCL6 (BIND) [PMID 15531890]; CACNA1B (HPRD) [PMID 12161429]; CACNA1C (IntAct/DIP/BioGRID/HPRD) [PMID 12181424, 15170217, 18535142]; CACNA2D4 (HPRD) [PMID 12181424]; CACNB1 (IntAct/BioGRID) [PMID 28514442, 33961781]; CACNB2 (IntAct/BioGRID) [PMID 28514442, 33961781]; CACNB4 (IntAct/BioGRID) [PMID 28514442, 33961781]; CBARP (IntAct/BioGRID) [PMID 28514442, 33961781]; CEP76 (IntAct/BioGRID) [PMID 32296183]; CIAPIN1 (IntAct/BioGRID) [PMID 26186194, 28514442, 32296183, 33961781]; CIMIP1 (IntAct/BioGRID) [PMID 32296183]; CREBBP (BIND) [PMID 15616580]; CTBP2 (IntAct/BioGRID) [PMID 32296183]; E2F1 (BIND) [PMID 11799066, 11799067]; E2F4 (BIND) [PMID 11799066, 11799067, 15525513, 15782160]; ELP3 (BIND) [PMID 15616580]; EYA1 (BioGRID) [PMID 33961781]; FASLG (IntAct/BioGRID) [PMID 19807924]; FOXO3 (BIND) [PMID 15084260]; GEM (IntAct/BioGRID) [PMID 32296183]; H3-3A (BIND) [PMID 15616580]; H3-3B (BIND) [PMID 15616580]; H3-4 (BIND) [PMID 16025112]; H4C1 (BIND) [PMID 15616580].
CACNB3 interacts with H4C11 (BIND) [PMID 15616580]; H4C12 (BIND) [PMID 15616580]; H4C13 (BIND) [PMID 15616580]; H4C14 (BIND) [PMID 15616580]; H4C15 (BIND) [PMID 15616580]; H4C16 (BIND) [PMID 15616580]; H4C2 (BIND) [PMID 15616580]; H4C3 (BIND) [PMID 15616580]; H4C4 (BIND) [PMID 15616580]; H4C5 (BIND) [PMID 15616580]; H4C6 (BIND) [PMID 15616580]; H4C8 (BIND) [PMID 15616580]; H4C9 (BIND) [PMID 15616580]; HNRNPH1 (BioGRID) [PMID 26760575]; HNRNPL (BioGRID) [PMID 28611215]; JUN (BIND) [PMID 15546613]; KMT2A (BIND) [PMID 15960974]; LITAF (BioGRID) [PMID 31462068]; LRRC15 (BioGRID) [PMID 33961781]; MEOX1 (IntAct/BioGRID) [PMID 32296183]; MTUS2 (IntAct/BioGRID) [PMID 32296183]; MYC (BIND) [PMID 12857727]; NCOR1 (BIND) [PMID 15531890]; NCOR2 (BIND) [PMID 15531890]; PEX5 (BioGRID) [PMID 33961781].
CACNB3 interacts with PITX1 (BIND) [PMID 15960973]; PLCG1 (IntAct/BioGRID) [PMID 28514442, 33961781]; PPP1R9B (BioGRID) [PMID 33961781]; RBL2 (BIND) [PMID 15525513]; SKIC2 (IntAct/BioGRID) [PMID 32296183]; SMARCA4 (BIND) [PMID 15616580]; SMARCA5 (BIND) [PMID 15616580]; SP1 (BIND) [PMID 15550242]; SPECC1L (BioGRID) [PMID 33961781]; SSRP1 (BIND) [PMID 15616580]; STAT5A (BIND) [PMID 15735688]; SYT1 (IntAct/HPRD) [PMID 16525042]; TMOD1 (BioGRID) [PMID 33961781]; TP53 (BIND) [PMID 15735750, 15897882, 16009130]; WDR45B (IntAct/BioGRID) [PMID 28514442, 33961781]; ZFY (IntAct/BioGRID) [PMID 28514442, 33961781]; ZYG11B (BioGRID) [PMID 33961781].